Organism: Homo sapiens
Source: Enrichr library TargetScan microRNA 2017
Set type: predicted targets of a microRNA
Resource: http://www.targetscan.org/

Genes (1128):
ARHGEF3, SH3BP2, VPS26C, GATD1, HIPK2, XPO5, SBSPON, SIN3A, WNT5A, BRWD1, TMEM151B, STAT2, GSPT1, RPL36A, MAP7D3, SLC25A15, PRR15L, GPR137C, ICA1, TPPP2, RBFOX3, ERAL1, DZIP3, CYP2C8, HELZ,
FBXW10B, EPS15, DNER, ZNF780A, TCEAL4, ARHGEF9, OPA3, EPAS1, SLC44A1, TRA2B, CMTM6, NTN1, KATNAL1, ZNF704, KRT77, MLANA, LAMTOR3, TRPM7, DCAF10, FOXE3, HDAC4, KCND3, HECTD2, SHISAL1, IFNAR1,
SYF2, PSEN1, COX18, RBM27, LEPROT, SMC1A, AK2, ARHGAP32, IRF5, FAM53B, IQSEC1, IRS2, NIFK, EFR3B, TACC1, SNTB2, UGT3A2, TMEM230, DDX18, MAF, SLC41A2, PALM2AKAP2, GCG, MAOA, DLG3,
IP6K2, CDH22, LRRC36, CDCA7L, CD247, CHST3, NUSAP1, SYNM, IRGQ, STARD9, GFI1, SLC6A15, LAMP2, GRHL2, LNPK, DHX8, TRIOBP, ERBB4, PPARA, SPTLC2, CCDC85A, NAA38, ARID5B, SLC19A1, HDAC11,
FBXW7, CLCC1, RAB5B, KCNJ10, PARVA, UBE2R2, GNG12, NEBL, CHFR, GPR180, CALML4, DPF2, BTNL9, ANKRD12, DNAH14, FAT1, BHMT, SLC6A12, NCOA3, BBX, RPL37, MRPL42, KIF21B, LRCH1, REPIN1,
RHOT1, IGF2, DAW1, MUC17, BEAN1, MARF1, PCDH19, LHFPL2, SP1, LOX, B3GNT7, COQ2, ZNF557, PPP3R2, RBMS2, NOVA1, MARCHF5, EPM2A, COL4A6, ERVFRD-1, THEM6, KCNN3, GJB2, ST8SIA4, EGR3,
PHYHIPL, PCDHA4, AFAP1, SETDB1, BTF3L4, RBMS3, GPAM, ZNF24, ZIC1, WWP2, TGIF2, LDLRAP1, VPS37C, INPP4A, PAPPA, IGF2BP1, LRP3, SLC7A10, DNAJC27, ABHD5, DAD1, FLII, UBE3C, NCF2, XPNPEP3,
FOXO3, PJA2, HNRNPF, PSAP, ATRX, TMEM185B, MXRA7, GDA, GPRIN3, PAPOLG, ALDH1A2, ZNF621, ERCC4, AGPAT4, WNK3, CCND2, OTULIN, IRAG1, TET3, KLHL15, SRSF10, TNFSF8, C2orf81, MAP3K3, SNX19,
PPP1R12B, MEF2C, EPS8L1, MATCAP2, GJB3, TNNI1, FGF7, CLDN4, C22orf39, SLC1A3, CDKN2A, CCDC97, MAPK3, CEP19, RP1L1, UQCR11, FAM135B, RNF38, KIF26B, TIFAB, PRKD3, PDP2, MYOZ3, MLH3, NR1I2,
ARSD, PLIN4, C10orf88, FXN, FADS1, CD274, HLA-E, AKAP10, IL6R, SELL, RAPGEF5, FZD5, SNCA, ATPAF1, SPTB, INTS7, AMOTL2, VAMP7, GPD1L, EIF2B5, ENTPD7, PLD6, SERP1, CYTH4, IPO5,
SCG3, ACOX1, KLHL4, MAPK1, PKP1, NFIB, WIPF2, SLC25A27, SHOX2, NEK3, CLEC4M, RPS6KA1, ZBTB47, PRSS33, VWA1, CDC25A, ALDH2, SLAIN2, MASP1, ARHGEF7, CLNS1A, MTAP, SFXN3, ZHX1, STK17B,
HTT, ZNF586, PCDHA2, CANX, PDE7B, UBA52, COMT, GAB3, KANK1, CD207, LMNB2, MAGI2, PEX26, CUL3, TBC1D1, ITSN2, CCDC6, POU6F1, SLC25A46, DAB2, CTDSP2, PPFIA4, JRK, ALAD, KDM7A,
EPHA10, ABCB6, TOPORS, SLC39A9, HLX, TEDC1, ENAH, SPATA33, PDLIM2, DSN1, CRAMP1, TTC22, FNDC5, ATP6V1A, USP37, CDH8, NUP43, PTGFR, NPAP1, FAM13A, NSMCE4A, ICE2, ANK3, SH2D7, GPD2,
SRPK1, PCDHA6, HSD17B4, ASRGL1, PTPN3, IFT70A, YOD1, OXSR1, LMAN1, CAPN2, UHMK1, ZNF445, REG4, PDCL, SIAE, RNLS, TMEM26, ADAT2, RORA, TUSC3, PHF24, CTSV, PCDHA5, CTSC, KIAA1217,
ARL1, C1orf122, LIF, SIX3, ESRP2, NXPH3, FBXL18, DYNLT3, SEC22B, MRPL30, TEX13B, ZDHHC22, NRBP2, DRP2, RRAGD, PCDHA11, NHLRC2, PCSK9, ZNF407, ZFP14, CTPS1, WDR82, PCSK6, GPR85, MYEF2,
HDLBP, MBP, ARPC4, ACTG1, WBP1, AZIN1, HOXC5, PCDHA12, CTBP1, TFG, MAP3K13, CKAP2L, PEX2, REEP1, HAPSTR1, TNFSF15, IBA57, DCP1A, ZNF319, UBE2G1, PAWR, PLXDC1, SLC5A8, ELOVL6, ITPRIPL2,
GNAT1, SLC25A42, RTL6, KCNH2, DENND5B, MVB12B, DBT, PATZ1, UBE2W, NTRK2, CCNG2, KIF5B, ASB6, KDM5D, FXR1, CNDP2, KLHL23, ALG10B, VPS13C, CNGA2, CDK6, CLCN5, ELAVL3, COL17A1, PHACTR2,
ZNF2, BMF, SEC16B, MOSMO, GRPEL2, OTULINL, SLC35G1, GMEB1, DUSP9, FMOD, ALG1, UBQLN2, UBE2J1, PPP1R12A, RS1, ETV5, CNGB3, MYLK2, FSHB, GSTM2, HMG20A, ELAVL1, ABL2, BTN1A1, ARL4A,
CLHC1, LYRM9, TMED10, RTKN2, FSCB, MPPED2, RNF11, VSNL1, PBX1, MICAL3, TAF5L, ADCY5, ZER1, CPNE1, PCDHA1, ACAP2, NFATC3, TNFSF10, TMEM245, COG6, ZNF624, HMGCS2, MAP6, TRARG1, LETM1,
MARCHF3, PDE5A, VGLL3, RNF170, STRIP2, TMEM25, XYLT1, SRPK2, MYO6, CAVIN2, AKAP8, LTBP1, ZNF280A, SH3TC2, ANKFY1, PAIP2B, BMP8A, CEP170B, KIF3B, ZACN, KREMEN1, ADAM19, SLC39A8, PPP2R2A, FLG,
GSDMD, SIRT1, FBXL17, H6PD, HSP90AA1, RBM41, LCOR, KCNS2, NAIP, SLC12A2, CYB561D1, SNX14, CXCL8, F2R, NSMCE3, MGLL, KCNK3, MACO1, DCAF4L1, CDK8, LRAT, ZNF792, NEUROD4, CIMAP3, VPS53,
CREB3L2, ZNF304, PCDHAC2, JCAD, CABLES2, NAB1, DCLK1, NT5E, APBB1IP, POU2F1, LTB4R, B4GALT1, SBNO1, PTGS2, ZNF470, NIPAL2, DCTN6, CDC27, NLGN4Y, ADAMTSL3, DAB2IP, ANTXR2, NCLN, METAP2, TRIQK,
LSM11, GPR68, INKA2, UBN2, PIMREG, LMTK2, OLFM4, PTGIS, TOX2, ZBTB7A, DHFR, LMO4, WNT1, DNAJB2, CAMKV, CD96, LSMEM1, SSH1, ABCG8, MEFV, PCDHA8, KDM6B, PLEKHA7, RANBP6, CEMIP,
MECP2, ARL5A, PRCC, HSF5, PCTP, MKLN1, RABL2A, TLR8, RP9, SOX6, ADGRG5, NT5DC3, SIRPA, PCDHA9, AMMECR1L, RBM3, DKC1, TNFRSF1A, PTPN11, RPRM, ZMYM2, BCL11A, YAP1, ACSBG1, SNRK,
C1orf21, MID2, SSR1, WASHC4, NPTXR, TECPR2, PSD3, PPP1R3C, TOR1AIP2, RRP15, GRHL1, MIER3, SLC16A1, FGF1, ADRA2B, TMEM192, JDP2, PCDHA13, TLE5, NKD1, DIAPH2, YLPM1, TET2, VBP1, IPO7,
RUNX3, SRL, CNTNAP5, CAGE1, CNOT6, ZCCHC9, SLC4A1, PTPN18, ATF7, RCOR1, FAM20B, SLC7A6, UTP25, SPRY3, USP2, SGCD, IFITM10, ENSA, FAM117B, GDE1, CLEC5A, EPHA5, PHF8, ACTR3B, STK10,
EEF2KMT, RAB10, EXOC8, TCF21, RSRC2, DCUN1D5, SLC24A2, CPEB3, CLCN2, ZBTB41, CCDC117, CCDC149, PLCB3, LPCAT2, DPYSL5, ALPK2, HECW1, MAPK8IP2, CFL2, NFKBIZ, POFUT1, KIF24, UPK1B, MRS2, TSKS,
SNRNP40, HYCC1, CD164, RBM14, FNIP2, ZDHHC3, PSAPL1, ENPP4, STXBP5, ASTN2, PCDHAC1, MTMR2, PURB, CACNA1E, MED12L, CHIC1, CBLB, STMND1, SNAPC3, WWC2, MCUR1, FAM86C1P, FREM2, SVEP1, GSE1,
EXOC7, OPTN, TOX, PIKFYVE, CLMN, ELOVL7, STAMBP, AAGAB, CUX1, ARMC8, C11orf87, NRXN1, SOD1, SELENOI, RNF212, NMNAT1, FAM216B, BAHD1, BTG1, GRIN2A, GABPA, CYP26B1, MOB3B, GPC6, PSMF1,
SEMA3D, YPEL5, ITGB1, MCTP2, ZIC2, GZF1, GNB4, MAP7D2, ELK4, EDEM1, ZNF106, SNX8, FAIM2, FZD3, SLC12A8, FUT4, CLDN16, ZNF709, HEPN1, SLC39A14, OTUB2, EHHADH, MYO7A, ELMOD1, TMEM170B,
NGLY1, CAPN12, JAK2, FBXO24, STK16, CCSER1, FOXN3, AP4E1, DNAH11, KAZALD1, CASTOR1, PDE6C, ACTN1, AQP7, TNRC6B, TRIM4, SNX4, SLC7A2, L1TD1, KMT2C, ENDOV, AKAP3, PRKRA, RAB43, HDDC3,
FAM13C, TP53BP2, ZC3H7B, FAM133B, FBXO11, MMS22L, CASKIN1, SETDB2, SPIN4, BPGM, FAM107B, RIMKLA, HS6ST3, SLAMF6, DOK6, SPRY4, NEXMIF, TCP10L2, S100PBP, ZNF45, SCAF11, TRMT9B, APOL6, TTLL3, RBM11,
KITLG, PTPN2, FKBP7, BSN, NAV1, HTR4, UNK, TRAF7, NABP1, AQP4, KDM5A, CDS2, GID8, MFAP3, NUB1, SFMBT1, ECM2, ANK2, DOCK5, CUX2, LRATD1, TOM1L2, SLC45A3, LRRC59, ARL14EP,
DPYSL3, TLCD4, KATNBL1, CORO7, MIER1, RAX, REXO4, HDAC2, CD1D, EEF2K, HOXD9, MAP3K14, EBF3, AIFM2, KCNE1, RAB11FIP5, BYSL, CORO2A, SRSF6, STX3, MAP6D1, SLC25A10, SETBP1, CNGB1, TEX28,
ANKS1A, JAKMIP3, GLIS2, HLTF, SYT7, MMGT1, FMNL2, VWA5A, SUSD2, GGT6, RABL2B, RABGAP1, CASZ1, ZNF585B, PCDHA10, RAB11FIP4, MIMS1, MKRN1, RPS6KA6, ITIH3, METTL8, HS6ST1, CLDN12, RAB1B, LRRC8B,
PABPC1L2A, CASKIN2, TMCC3, CCDC88A, NLN, TFCP2L1, BTBD3, CRYZ, IKZF4, GPR171, PRR11, TSPAN33, SGTB, ZNF346, MAP3K9, NLGN3, PIK3R1, SEMA6A, ATMIN, EGR2, MYLIP, KCNJ16, RPL15, MED12, PDLIM3,
REXO1L1P, GSG1L, KCNE5, PTPN9, BTBD18, PDGFRA, NOTCH2, NR3C2, ZFAND2B, APOBEC3F, HP1BP3, GALNT6, POLR2C, LRRTM2, TM9SF4, PABPC4L, DLG2, WDFY1, RSBN1, TMEM47, CMTM4, PIGL, SYT9, TMEM50A, RFWD3,
CDC14A, SCN3B, EBF4, WDR37, MAB21L3, RMND5A, MNAT1, APOLD1, AAK1, SEC61A1, PODXL, C1GALT1, CD109, CGREF1, BCAP29, PEX19, PSMD9, UBE2Q1, MTRF1L, ISY1-RAB43, ZXDC, DNAJC30, MKS1, ATXN2, PFKFB2,
KIF1A, NAGA, LEF1, ST8SIA3, PGAM5, CALU, NLRP9, STYX, UBP1, TWF1, PABPC1L2B, CAMK2B, NIN, SEC14L2, CCSAP, TMEM143, ZBTB3, COX15, PROM2, TRMT61A, DTWD2, CAPRIN1, BCAT1, PAK5, FAM86B1,
SREK1IP1, TXLNA, MSRB2, RPUSD4, MC5R, TTC33, GTPBP10, SEMA3G, SMAD3, ISX, PIK3IP1, HOXC6, KSR2, TRAPPC3, CA1, USP25, KBTBD6, CENPK, MPO, RDX, DDX3X, TMPRSS11BNL, PCLO, ACTN2, MRO,
RHOBTB2, BRD8, ARFIP2, DDA1, ERLIN2, EIF2S1, ZBTB44, RAB31, PCDHA3, MKNK2, IL13, RUBCN, SUZ12, ARPC4-TTLL3, CRAT, CD86, OAS3, NLGN4X, ANKRD13B, TRIM29, MAU2, TMCC1, VCPIP1, NR3C1, NEURL1B,
MRPS25, ST8SIA5, NUP62, PPP1R15B, SPRED2, RBM19, LDAH, EIF2AK3, SLC7A14, ZNFX1, SHISA2, CRX, QRFPR, ARLN, ERCC6, PAFAH1B2, GLS, SLC5A3, APOD, CALM1, CCNJ, ERC1, ZC3H12B, WDR36, VANGL1,
DGKQ, DMD, RARG, LPIN2, KRT6A, FGD4, TENT4A, ELF3, HOPX, MARVELD2, CAB39, ZFAND3, PRPH2, AGO4, PTGR3, TOX4, BTG2, PFKFB3, ZFHX4, EPB41L4B, CES3, STX1B, USP20, FNDC7, PSD2,
GRK1, THSD7A, CERS2, CAMKK2, CCDC93, ZNF519, TRIM14, SOX21, LOXHD1, PTP4A2, SAP30L, C1orf216, MYO3A, SECISBP2L, USP7, RBBP4, PLXNA1, EPHB1, GOT2, TOM1, NSL1, TCF12, PREPL, STRN, TEDDM1,
OSER1, RASSF2, SFTPA2, CHRAC1, CLDN22, CYRIA, RFX7, PCDHA7, PALD1, VASH1, PTPRD, KCNH4, SLC25A44, HEPACAM, SLC5A5, MPRIP, GPR146, CRKL, SYT6, CBFA2T3, UNC45B, NFATC2IP, CENPBD1P, TRIM25, TBL1X,
LMTK1, DCTN5, OPN1MW

Set: hsa-miR-621
